Relations of Homo sapiens MYH8 in MSigDB transcription factor motif sets, through Pathway Commons

MYH8 has its expression controlled by CEBPA; HOXA4; LEF1; MEF2A; NF1; POU6F1; RFX1; TBP; VSX1.